Gene list: Immune thrombocytopenia
Species: Homo sapiens
Database: Enrichr library Rare Diseases AutoRIF ARCHS4 Predictions
Set type: genes associated with a disease
Resource: https://amp.pharm.mssm.edu/geneshot/

Genes (200):
ACSL1, ADA2, ADAM8, ADCY7, ADGRE2, ADGRE5, ADORA2A, AKNA, AMPD3, AOAH, AP5B1, APBB1IP, APOBR, ARAP1, ARHGAP25, ARHGAP27, ARHGAP30, ARHGAP4, ARHGAP45, ARHGAP9, ARHGEF1, ARID5A, ARPC1B, ARRB2, BCL3,
C3AR1, C5AR1, CASP4, CCR1, CCR5, CD274, CD4, CD48, CD53, CD68, CDC42SE1, CORO1A, CSF2RB, CSK, CTSS, CTSZ, CYBA, CYTH1, CYTH4, DHX58, DOCK2, DOCK8, EFHD2, EHBP1L1, EHD1,
ELF4, ELL, EMILIN2, EVI2B, FCER1G, FCGRT, FERMT3, FGR, FMNL1, GBP2, GMIP, GNAI2, GPR132, GPSM3, GRAMD1A, GRK2, GRN, HCK, HCLS1, HELZ2, HLA-A, HLA-B, HLA-DRB1, HLA-E, ICAM1,
IKZF1, IL10RA, IL17RA, IL4R, IL6R, IRF1, IRF5, IRF7, IRF9, ISG20, ITGAX, JAK3, KLF13, LAPTM5, LCP1, LCP2, LGALS9, LILRB1, LILRB2, LILRB3, LILRB4, LITAF, LSP1, LYN, MAN2B1,
MAPKAPK2, MGAT1, MOB3C, MPEG1, MX2, MYD88, MYO1F, MYO1G, MYO9B, NBEAL2, NCF1, NCF1B, NCF1C, NCF2, NCF4, NCKAP1L, NFKB1, NFKB2, NINJ1, NLRC5, NOD2, NPL, OAS2, OGFR, OSCAR,
PARP10, PARP12, PARP14, PARVG, PIK3AP1, PIK3CD, PIK3R5, PILRA, PIM3, PLCB2, PLEK, PLEKHO1, PLEKHO2, PPM1M, PPP1R18, PRKCD, PTAFR, PTK2B, PTPN6, PTPRC, RAC2, RAPGEF1, RASAL3, RASSF5, RELB,
RHOG, RIN3, RNF19B, RPS6KA1, RUNX3, SAMSN1, SASH3, SBNO2, SELPLG, SH3BP1, SIGLEC1, SIGLEC9, SIPA1, SLAMF1, SLAMF7, SLC15A3, SLC43A2, SMAP2, SPI1, SQOR, STAT5A, STAT6, STK40, STX11, STXBP2,
SUN2, TAP1, TBXAS1, TCIRG1, TGFB1, THEMIS2, TLR2, TLR8, TMEM127, TMEM140, TNFAIP2, TNFAIP8, TNFRSF14, TNFRSF1B, TNIP1, TRAF1, TRIM25, TYMP, UNC93B1, VASP, VAV1, VSIR, WAS, WIPF1, ZC3H12A
